Organism: Mus musculus
Source: Gene Ontology annotations
Aspect: biological process
Evidence codes: IBA biological aspect of ancestor; IEA electronic annotation; ISO sequence orthology; ISS sequence or structural similarity

Genes annotated directly (2):
- Slc29a2 (solute carrier family 29 (nucleoside transporters), member 2): involved in, ISS; IBA; ISO; IEA
- Slc29a1 (solute carrier family 29 (nucleoside transporters), member 1): involved in, IEA; ISO

GO term: thymine transport
The directed movement of thymine, 5-methyluracil, into, out of or within a cell, or between cells, by means of some agent such as a transporter or pore.
Identifier: GO:0035364
Synonyms: 5-methyluracil transport; thymine transmembrane transport
Parent terms: is a pyrimidine nucleobase transport
